microRNA set: negative regulation of vascular endothelial cell proliferation (GO:1905563)
Species: Rattus norvegicus
Database: miEAA, GO Annotations indirect mature

microRNAs (4):
rno-miR-145-5p, rno-miR-190a-5p, rno-miR-27a-5p, rno-miR-27b-3p
